Gene set: PMC2861144__F1
Species: Homo sapiens
Database: Harmonizome dataset PFOCR Pathway Figure Associations 2023
Description: Novel targets for the treatment of autosomal dominant polycystic kidney disease (Pathway Figure Optical Character Recognition, )
Study: PMC2861144
Link: https://pfocr.wikipathways.org/figures/PMC2861144__F1.html
Set type: pathway

Genes (12):
- ACE (angiotensin I converting enzyme)
- BRAF (B-Raf proto-oncogene, serine/threonine kinase)
- CFTR (CF transmembrane conductance regulator)
- EGF (epidermal growth factor)
- IGF1 (insulin like growth factor 1)
- JUN (Jun proto-oncogene, AP-1 transcription factor subunit)
- MTOR (mechanistic target of rapamycin kinase)
- MYC (MYC proto-oncogene, bHLH transcription factor)
- RHEB (Ras homolog, mTORC1 binding)
- SRC (SRC proto-oncogene, non-receptor tyrosine kinase)
- TSC1 (TSC complex subunit 1)
- TSC2 (TSC complex subunit 2)
